Organism: Bos taurus
Source: Gene Ontology annotations
Aspect: biological process
Evidence codes: IBA biological aspect of ancestor; IEA electronic annotation; ISS sequence or structural similarity

Genes annotated directly (5):
- RER1: involved in, IBA
- KDELR2: involved in, IEA; IBA
- OS9 (OS9 endoplasmic reticulum lectin): involved in, IBA; IEA; ISS
- KDELR1: involved in, IEA; IBA
- KDELR3: involved in, IEA

GO term: protein retention in ER lumen
The retention in the endoplasmic reticulum (ER) lumen of soluble resident proteins. Sorting receptors retrieve proteins with ER localization signals, such as KDEL and HDEL sequences or some transmembrane domains, that have escaped to the cis-Golgi network and return them to the ER. Abnormally folded proteins and unassembled subunits are also selectively retained in the ER.
Identifier: GO:0006621
Parent terms: is a maintenance of protein localization in endoplasmic reticulum
